# von Willebrand's disease 2

Organism: Homo sapiens
Source: Alliance of Genome Resources disease annotations
Evidence codes: IAGP association of genotype and phenotype; IEA electronic annotation; IEP expression pattern; IMP mutant phenotype

A von Willebrand's disease characterized by qualitative but not quantitative abnormalities of the VWF protein that has material basis in mutation in the VWF gene which maps to chromosome 12p13.

Associated genes (3):
- ITGA2 (integrin subunit alpha 2): implicated, IAGP PMID:16409463
- VWF (von Willebrand factor): implicated via orthology, IEA based on Vwf (Mmu) | marker, IEP PMID:16409463 | implicated, IMP PMID:20589313; IAGP PMID:26019279; IAGP PMID:8839848; 2 more
- F8 (coagulation factor VIII): marker, IEP PMID:16409463

Shown not to apply (1):
- ITGA2B (integrin subunit alpha 2b): not implicated, IAGP PMID:16409463

Identifier: DOID:0060574
Synonyms: type IIA von Willebrand disease; Type IIB von Willebrand Disease; Type IIM von Willebrand Disease; Type IIN von Willebrand Disease; Type II von Willebrand Disease; Von Willebrand disease II
Parent terms: is a von Willebrand's disease
